Organism: Rattus norvegicus
Source: Gene Ontology annotations
Aspect: biological process
Evidence codes: IBA biological aspect of ancestor; IEA electronic annotation; ISO sequence orthology; ISS sequence or structural similarity

Genes annotated directly (7):
- Bmp6 (bone morphogenetic protein 6): involved in, IEA; ISO
- Cd14 (CD14 molecule): involved in, ISS; IEA; ISO
- Cd180 (CD180 molecule): acts upstream of or within, ISO | involved in, IEA
- Ly86 (lymphocyte antigen 86): acts upstream of or within, ISO | involved in, IBA
- Ly96 (lymphocyte antigen 96): acts upstream of or within, ISO
- Prkca (protein kinase C, alpha): involved in, ISS; IEA; ISO
- Sash1 (SAM and SH3 domain containing 1): acts upstream of or within, ISO

Genes annotated directly: involved in, ISO (4):
Mif, Ptpn11, Scimp, Traf6

GO term: positive regulation of lipopolysaccharide-mediated signaling pathway
Any process that activates or increases the frequency, rate or extent of signaling in response to detection of lipopolysaccharide.
Identifier: GO:0031666
Synonyms: positive regulation of lipopolysaccharide-mediated signalling pathway; positive regulation of LPS-mediated signaling pathway; up regulation of lipopolysaccharide-mediated signaling pathway; up-regulation of lipopolysaccharide-mediated signaling pathway; upregulation of lipopolysaccharide-mediated signaling pathway
Parent terms: is a positive regulation of response to biotic stimulus; is a positive regulation of signal transduction; is a regulation of lipopolysaccharide-mediated signaling pathway; is a positive regulation of response to external stimulus
Regulates: positively regulates lipopolysaccharide-mediated signaling pathway
